# locomotor rhythm

Organism: Homo sapiens
Source: Harmonizome dataset GO Biological Process Annotations 2025
Set type: biological process
Association: gene-biological process associations from curated gene annotations
Measurement: association by literature curation

The rhythm of the locomotor activity of an organism during its 24 hour activity cycle. (Gene Ontology, GO_0045475)

Genes (8):
USP2, NCOR1, EGR1, MTA1, PLN, ID2, PTEN, CIART

Link: http://amigo.geneontology.org/amigo/term/GO:0045475
